Organism: Mus musculus
Source: Gene Ontology annotations
Aspect: cellular component
Evidence codes: IBA biological aspect of ancestor; IDA direct assay; IEA electronic annotation; IMP mutant phenotype; ISO sequence orthology; ISS sequence or structural similarity

Genes annotated directly (15):
- Ank2 (ankyrin 2, brain): located in, IDA (part of heart) PMID:12571597; IDA (part of cardiac muscle cell) PMID:15262991; IDA (part of ON-bipolar cell; part of heart ventricle) PMID:17416611; IDA (part of cardiac muscle cell) PMID:18782775; 2 more
- Cryab (crystallin, alpha B): located in, ISO; IEA
- Klhl41 (kelch-like 41): is active in, IBA | located in, IDA PMID:22562206; IDA (part of skeletal muscle tissue) PMID:22562206; IEA
- Lmod2 (leiomodin 2 (cardiac)): colocalizes with, ISS; IBA; IEA; ISO | located in, IEA; ISO
- Lmod3 (leiomodin 3 (fetal)): is active in, IBA | located in, IEA; ISO
- Myom1 (myomesin 1): is active in, IBA | located in, IDA (part of cell of skeletal muscle; part of soleus) PMID:18177667; IDA PMID:18177667; IDA (part of striated muscle tissue) PMID:18310078; IDA PMID:20215401; 4 more
- Myom2 (myomesin 2): located in, IDA PMID:20215401; IDA PMID:20368620; IEA; ISO
- Myom3 (myomesin family, member 3): is active in, IBA | located in, IDA (part of cell of skeletal muscle; part of soleus) PMID:18177667; IDA PMID:18177667; IDA PMID:20215401; IDA (part of skeletal muscle tissue) PMID:22562206; 1 more
- Obscn (obscurin, cytoskeletal calmodulin and titin-interacting RhoGEF): is active in, IBA | located in, IDA (part of cardiac muscle cell) PMID:18782775; IDA PMID:23392350; IEA; ISO
- Ppp2r5a (protein phosphatase 2, regulatory subunit B', alpha): located in, IDA (part of cardiac muscle cell; part of heart ventricle) PMID:17416611; IDA (part of cardiac muscle cell) PMID:18782775
- Smpx (small muscle protein, X-linked): is active in, IBA | located in, IDA (part of cell of skeletal muscle; part of soleus) PMID:11381084
- Smtnl1 (smoothelin-like 1): located in, IDA (part of striated muscle tissue) PMID:18310078; IEA
- Sptbn1 (spectrin beta, non-erythrocytic 1): located in, IDA (part of cardiac muscle cell) PMID:15262991; IEA
- Trim63 (tripartite motif-containing 63): located in, ISS; IEA; ISO
- Ttn (titin): is active in, IBA | located in, IDA PMID:15138196; IDA (part of heart) PMID:16702235; IDA PMID:17360664; IEA; 1 more

Genes annotated directly: is active in, IBA (4):
Mybpc2, Mybpc3, Mybpc1, Mybph

Genes annotated directly: located in, IEA (6):
- Nbr1 (NBR1, autophagy cargo receptor)
- Lrrc39 (leucine rich repeat containing 39)
- Slmap (sarcolemma associated protein)
- Aldoa (aldolase A, fructose-bisphosphate)
- Cmya5 (cardiomyopathy associated 5)
- Kctd6 (potassium channel tetramerisation domain containing 6)

Genes annotated directly: located in, ISO (4):
Ank1, Fhl2, Hspb1, S100a1

GO term: M band
The midline of aligned thick filaments in a sarcomere; location of specific proteins that link thick filaments. Depending on muscle type the M band consists of different numbers of M lines.
Identifier: GO:0031430
Synonyms: M disc; mesophragma
Parent terms: is a cellular anatomical structure; part of A band
